Organism: Homo sapiens
Source: Harmonizome dataset Pathway Commons Protein-Protein Interactions
Set type: interacting protein
Association: protein-protein associations from low-throughput or high-throughput protein-protein interaction data
Measurement: association by data aggregation

Genes (203):
SMN2, PABPC1L, HCFC1, PRRC2C, MED4, RPS3, HSPA8, SRSF2, MED14, BICD1, MYL6, ESR1, MRPS15, MYBBP1A, MED24, DDX3X, SLC7A6, RPL23, PABPC3, RPS25, RPL36, PRKRA, ACTN1, GTF3C1, GFAP,
GOLGA4, PREPL, ELAVL1, PIK3R4, CTNNB1, PRPF31, PRKDC, TRIM24, RBMXL2, ANAPC5, RPS4X, SRSF5, RPS18, MYLK2, GSPT1, DDX39A, FAM120A, RNF2, DLGAP4, WDR18, NCBP1, RPL7A, TCOF1, SND1, CGN,
CLCF1, RPL29, HP1BP3, TEX10, FIP1L1, RRBP1, LARP1, MRPS31, ARPC2, RPS27L, PKP3, ANKFY1, MRPS27, GOLGA3, FTSJ3, PTCD3, RBM14, RBM10, RPLP0, RPS11, CPT1A, SMC1A, SF3B3, MRPL45, MTA2,
EEF1A2, LAD1, RALY, GIGYF1, RPS7, MIDEAS, TOGARAM1, RRP12, PELP1, MRPL44, CCDC106, DDX50, HR, ATG2A, COPG2, MRPS22, MED27, KATNAL2, H1-2, CDC5L, MRPS5, KRI1, MRPS9, KHDRBS1, WDR62,
RPS6, MYO3B, MYO1C, RPS9, GTF3C4, ASB2, SF3A1, PSMD1, RPL36AL, LRRC59, SMARCA5, CCAR1, THOC6, SIPA1L2, MED17, EDC4, SMTN, RPL7, MED13, CLASP2, GTF3C5, RPS4Y1, SIN3A, FLNB, AP2A1,
RMDN3, VIM, UBC, PRPH, MED23, NCOA3, RPS26, DNTTIP1, EPB41L5, ACAD11, DDX41, SERBP1, HSPA6, CDC16, RTCB, SCN1A, AKAP9, MED16, PROSER2, FLNC, GSN, LAS1L, SPRR1B, CWC15, MED1,
RPF2, RPL23A, NRIP1, HEATR4, GNL2, LYAR, FLG, GTPBP4, RPL3L, PBRM1, LONP1, TAF15, HTATSF1, ACTN3, SSR1, NAT10, CTTN, RACK1, RBM25, ESR2, RPL17, GNL3, PRDX4, BRD8, PABPC5,
MED12, NBPF8, CWC27, RPS13, HCFC2, PRDX3, RBM43, CHM, ACTB, ACTR3, NOP56, CNN1, MRPS2, RPL13AP3, MRPS21, RPS16, COPB2, PES1, SYNGAP1, FMR1, CPSF6, LRRC1, RPL32, RPL18A, GNB3,
NUP205, RPS24, SMARCC2

Set: RBM47
RNA binding motif protein 47.  (NCBI Entrez Gene Database, 54502)
Link: http://www.ncbi.nlm.nih.gov/gene/54502
